# NKX2-2 (NK2 homeobox 2)

Organism: Homo sapiens
Source: ChEA3 tissue library, colon
Content: genes co-expressed with the factor in samples of this tissue

Co-expressed genes (300):
RAB40AL, ENPP7P3, ENPP7P7, HMGN2P47, CTC-295J13.3, MOXD2P, RP11-157L3.6, GLUD1P6, CTXN2, RP1-172N19.1, TRGV1, RP11-15B24.3, GIMD1, RP11-382B18.5, RP11-481L19.3, DEFB109D, DEFB109B, RP11-84A14.6, AC131097.4, PDZK1P1, DEFB131A, RP11-403I13.9, RP11-481L19.2, CTD-2207L17.1, RP11-303G3.6,
OR5BK1P, RP11-885B4.2, AC007228.8, RP11-369J21.13, PPP1R2P1, FAM25G, RP3-511B24.5, CTD-2313N18.7, GPR79P, AC144568.4, DASS-23B5.1, RP11-403I13.4, IFITM4P, SPINK7, PGBD4P3, AC130709.1, SPDYE18, RP11-262H14.11, PFN1P3, OR2A1, RP11-433C9.3, HMGN2P35, AC090958.5, NBPF5P, FAM25BP,
RFPL1, RPSAP41, AC016582.2, AC025263.3, XX-FW81066F1.2, RP13-210D15.4, ENPP7P4, CEACAM20, RP11-141C7.5, HMGN2P38, SULT1A3, RP3-465N24.5, ANTXRLP1, CLDN34, RP11-12A20.11, RP11-690I21.3, RP11-119D9.4, RP11-204M4.2, NUP210P3, OR52H2P, AP005242.1, AC004381.8, HSFY2, AC114737.3, MRPL35P3,
PRSS51, HCG22, PFN1P4, PTP4A1P6, MGAM2, RPL13P6, OR8T1P, PFN1P6, RP13-210D15.9, BMS1P7, AP002884.2, AC005779.2, TTC36, ENPP7P1, FAM25A, RP11-23J9.7, SERTM2, RP11-508N22.9, RP11-266K4.1, HMGB1P35, PARP4P3, RP11-1221G12.2, CPLX3, AC009120.3, DEFB109A,
C5orf67, AC010642.2, RP4-614O4.11, AC007283.4, ENPP7P2, ZNF839P1, GRIFIN, OR5AH1P, RP11-343C2.7, RP11-74M13.5, RP11-553K23.2, AC213203.1, RP11-23J9.6, KCNK4, MED28P7, STRIP1, CYP4A26P, ABCB1, RP11-214K3.25, ZNF705A, RP5-937E21.8, RP11-343C2.9, RP11-403P17.5, RP11-404P21.9, UOX,
FAM238A, ERLEC1P1, TDH, RP11-192I24.1, RP11-100G15.12, BP-2171C21.2, ACOT6, PFN1P10, CCDC179, GOLGA8M, ST3GAL1P1, ETDB, UBE2Q2P11, RP11-98L12.2, AC018804.6, CTD-2547E10.6, CR848007.2, BMS1P3, RPS21P4, KIF28P, RP11-64D22.5, PZP2P, RP11-50E11.2, RP11-182J1.14, RP11-402G3.5,
RP11-727A23.8, CSPG4P13, ULK4P2, RBMY2EP, KRTAP5-2, RP11-113C12.4, HMGN2P27, AC073135.8, CICP6, OR52V1P, GABARAPL3, RP11-586K12.13, CH17-478G19.2, KRT89P, MRPS6P2, NIPA2P1, PFN1P8, CD99P1, RP11-474N8.9, RP11-248C1.3, CEP164P1, KRT73, PPP1R2P2, RP11-440I14.4, ZNF883,
AC010547.9, CTC-250P20.2, SLC6A21P, RP11-392E22.5, BMS1P2, RP11-100G15.10, RP11-1223D19.1, SIGLEC22P, VPS11, CLEC20A, RP11-206L10.8, SMURF2P1, PLGLA, MT1CP, GLUD1P2, RP4-777O23.3, RP11-402G3.3, OR6E1P, AC055876.1, GJA9, TRIM26BP, UBE2L2, NUPR2, RP11-505K9.4, BMS1P4,
RP11-106M3.2, CDRT15, GS1-124K5.8, ANKRD18CP, PGA5, RP11-330M2.4, HNRNPA1P62, CCDC192, RP11-69H7.2, PTCHD3P1, RP13-33H18.1, RAB28P5, AC007875.2, CALR4P, CSPG4P5, OR14A2, SEC16B, ADAM20P1, NUS1P2, RP11-340E6.1, RP11-6B6.3, ZFP92, LGALS9DP, RP11-495P10.10, RP11-123K3.4,
AC073464.7, SCAMP1, RP11-141C7.2, CTC-459F4.6, LILRP2, RP11-741G21.1, AC023908.1, CCL27, OR7E13P, RP11-55J15.2, ACR, TMED11P, TRAJ53, RPL23AP34, YTHDF3, AC092835.2, IMPA1P1, RP11-551L14.8, RNF126P1, FAM187B2P, RP11-12A20.13, RP4-533D7.3, ATE1OSP, TRIM17, GPR61,
SNX18P26, RP5-875O13.6, RP11-58C22.1, FAM90A2P, FAM27D1, ALX3, RP11-231C14.6, ALG1L2, RP11-755J8.1, RP11-894J14.5, SLC25A24P1, SPTLC1P1, NKX6-2, HCG27, U82670.9, SMIM10L2B, AF011889.5, HMGB3P20, TPBGL, TEX21P, COX7BP2, RP1-302G2.5, AC000095.12, DCST1, MIPEPP3,
RBMY2TP, ANOS2P, RP11-697N18.3, AL078584.1, RP11-353N4.5, CYP4F29P, RP11-295P9.13, CTD-2285G11.1, FBP2, PDXDC1, RP11-77K12.5, RP11-645C24.4, RP11-96C23.11, LDC1P, AL450992.6, ZCCHC18, NPIPB1P, LMAN1L, F11, AC007272.3, NPPA, R3HDML, LINC00674, BP-2189O9.2, AC096579.13
